punctate palmoplantar keratoderma type I
Xenopus laevis, Alliance of Genome Resources disease annotations

A punctate palmoplantar keratoderma that is characterized by multiple hyperkeratotic centrally indented papules that develop in early adolescence or later and are irregularly distributed on the palms and soles.

Identifier: DOID:0080214
Synonyms: Buschke Fischer Brauer syndrome; keratodermia palmoplantaris papulosa, Buschke-Fischer-Brauer type; keratosis palmoplantaris papulosa; KPPP1; PPKP1; PPKP1A
Parent terms: is a punctate palmoplantar keratoderma
Evidence codes: IEA electronic annotation

Associated genes (2):
- aagab.L (alpha and gamma adaptin binding protein L homeolog): implicated via orthology, IEA based on AAGAB (Hsa)
- aagab.S (alpha and gamma adaptin binding protein S homeolog): implicated via orthology, IEA based on AAGAB (Hsa)
